Disease: frontotemporal dementia
Species: Rattus norvegicus
Database: Alliance of Genome Resources disease annotations
Description: A dementia characterized by progressive neuronal loss predominantly involving the frontal and/or temporal lobes of the brain resulting in a gradual and progressive decline in behavior or language.
Identifier: DOID:9255
Synonyms: DDPAC; disinhibition dementia parkinsonism amyotrophy complex; Disinhibition Dementia Parkinsonism Amytrophy Complex; Familial Pick's Disease; Familial Pick Disease; FLDEM
Parent terms: is a basal ganglia disease; is a Frontotemporal Lobar Degeneration
Child terms with annotated genes: inclusion body myopathy with Paget disease of bone and frontotemporal dementia (14); frontotemporal dementia 1 (2); amyotrophic lateral sclerosis type 6 (6); amyotrophic lateral sclerosis type 15 (6); amyotrophic lateral sclerosis type 22 (9); frontotemporal dementia 2 (2); Pick's disease (18); Frontotemporal Dementia and/or Amyotrophic Lateral Sclerosis (9)
Evidence codes: IEA electronic annotation

Associated genes (17):
- Tardbp (TAR DNA binding protein): implicated via orthology, IEA based on TARDBP (Hsa), TBPH (Dme), Tardbp (Mmu)
- Map4 (microtubule-associated protein 4): implicated via orthology, IEA based on ptl-1 (Cel)
- C9orf72 (C9orf72, member of C9orf72-SMCR8 complex): implicated via orthology, IEA based on alfa-1 (Cel)
- Chmp2b (charged multivesicular body protein 2B): implicated via orthology, IEA based on CHMP2B (Hsa), Chmp2b (Mmu)
- Vcp (valosin-containing protein): implicated via orthology, IEA based on TER94 (Dme), Vcp (Mmu)
- Ubqln2 (ubiquilin 2): implicated via orthology, IEA based on Ubqn (Dme)
- Trem2 (triggering receptor expressed on myeloid cells 2): implicated via orthology, IEA based on Trem2 (Mmu)
- Fusl1 (Fus RNA binding protein like 1): implicated via orthology, IEA based on FUS (Hsa)
- Nefl (neurofilament light chain): marker via orthology, IEA based on NEFL (Hsa)
- Ubqln1 (ubiquilin 1): implicated via orthology, IEA based on Ubqn (Dme)
- Mapt (microtubule-associated protein tau): implicated via orthology, IEA based on MAPT (Hsa), ptl-1 (Cel), tau (Dme)
- Fus (Fus RNA binding protein): implicated via orthology, IEA based on FUS (Hsa)
- Grn (granulin precursor): implicated via orthology, IEA based on GRN (Hsa), pgrn-1 (Cel)
- Ubqln4 (ubiquilin 4): implicated via orthology, IEA based on Ubqn (Dme)
- Bace2 (beta-secretase 2): marker via orthology, IEA based on BACE2 (Hsa)
- Lrrk2 (leucine-rich repeat kinase 2): marker via orthology, IEA based on LRRK2 (Hsa)
- Mobp (myelin-associated oligodendrocyte basic protein): implicated via orthology, IEA based on MOBP (Hsa)

Further genes annotated to more specific terms (51):
Anxa11, Fos, Psen1, Chchd2l3, Hnrnpa1, Chchd2, Atf2, Tuba1a, Hnrnpab, Tuba3b, Tubb4b, LOC120096281, Creb1, Hnrnpa2b1, Chchd10, Ubqlnl, Tnf, Hnrnpa1-ps20, Tbk1, Taf15, Tubb1, Psmc5, Gsto2, Ubqln5, Ubqln3,
Msi2, Gsto1, Tubb6, Msi1, Hnrnpa3, Tuba1c, Tuba3a, Sqstm1, Tubb3, Tubb4a, Snca, Tuba8, Tubal3, Ewsr1, Map2k6, Tubb2a, Tuba1b, Tuba1a-ps1, Tubb5, Egf, LOC100911361, Tubb2b, Hnmt, Sncb, Chmp2a,
Tuba4a
